Organism: Homo sapiens
Source: Harmonizome dataset Pathway Commons Protein-Protein Interactions
Set type: interacting protein
Association: protein-protein associations from low-throughput or high-throughput protein-protein interaction data
Measurement: association by data aggregation

Genes (283):
ECI1, MRPS35, ALDH1L2, NDUFAF3, MRPL16, COQ8A, MTHFD1, AP2M1, HSPD1, MRPS23, MRPS17, MRPL20, MMUT, MRPS28, MCCC2, TEFM, VARS2, RPS4X, APP, SLC25A1, VDAC1, CHCHD2P9, MRPL11, MRPL18, HSPA1B,
NGRN, SLC25A11, MRPS30, TARS2, PRDX4, DDX17, TFB1M, MRPL46, TUFM, DBT, NME4, FASTKD2, MOGS, RPS8, MRPL58, GADD45GIP1, ALDH18A1, MRPL28, OAT, RPS29, TMEM177, MRPL24, MBL2, OXA1L, ACAD9,
HADHB, CAND1, SUCLA2, GLUD1, MRPL53, MRPL10, HSD17B10, MRPL22, NIPSNAP1, MRPL51, MRPL4, AIFM1, SUCLG1, CUL3, GRSF1, ATP5F1A, SARS2, COPS5, SHMT2, MRPS6, NSUN4, PHB2, DLD, MRPL23, NDUFA9,
FLAD1, NDUFS8, ERAL1, MRRF, TRMT10C, TIMM10, SCFD1, MRPS34, ATP5F1C, POLRMT, MRPS22, MTRES1, MRPS21, TMLHE, MRPL48, HNRNPU, RALY, NDUFV1, HNRNPC, MRPS18A, PDK3, RPS7, SUPV3L1, MRPL14, SLC25A12,
MCU, APC2, FARS2, HNRNPDL, SLC25A13, MRPL54, DDX5, MRM1, MRPS15, MCAT, PARS2, ISCA1, PRORP, YBX1, NOA1, MTIF2, PTCD3, APLF, RPS24, PTCD1, NDUFA13, TWNK, ALDH1B1, MRPL19, MRPS16,
HSPA9, TCF3, SDHA, MRPS25, UBC, UQCRFS1, MRPL37, MRPL12, MRPL1, ACADVL, PRDX5, FASTKD1, GTPBP10, AFG3L2, NRF1, TFAM, ME2, SLIRP, HDHD5, PNPT1, MRPL55, MRPS5, SERPINH1, RPUSD3, NENF,
ATAD3A, PMPCA, HNRNPCL1, SLC25A18, MRPL2, VDAC3, MRPS18B, CEP57, HK1, POLDIP2, UQCRC2, NONO, MRPS14, SYNCRIP, MRPL50, MRPL41, NDUFS1, HNRNPL, ALDH2, COX4I1, CDH2, PPT2, TIMM21, SLC25A6, PYCR2,
SUCLG2, SLC25A3, MRPS11, SSBP1, MRPL38, MRPL3, FBL, MRM3, AARS2, MRPS27, CPT2, ECH1, MRPL9, LRPPRC, NDUFS2, MRPS24, MRPS2, ETFA, C1QBP, SLC25A5, MRPL43, PMPCB, STOML2, AGK, MOV10,
MRPL40, NDUFS3, MRPL17, IGF2BP1, METTL18, HADHA, RCC1L, ATP5F1B, TOP1, RPS11, HNRNPA0, KARS1, HARS2, PCCB, ILF2, AASS, HNRNPR, MRPS7, METTL17, IMMT, MTG1, RALYL, SRP14, RIBC2, MTPAP,
PUSL1, DNAJA3, RPUSD4, MRPL44, DDX28, CHCHD2, IGF2BP2, DHX30, MRPL39, MRPL47, LETM1, CLPX, MRPS9, MMAB, GRPEL1, TRUB2, MRPS31, RPS23, PABPC3, ATP5PB, ACOT9, RARS2, CAVIN3, SLC25A10, YME1L1,
THNSL1, SLC25A4, MRPL27, PGAM5, PUS1, MRPL15, MALSU1, NPM1, UQCRC1, MRPL32, CHCHD1, MGST3, LONP1, PHB1, PABPC1, MRPL13, MRPS10, ATP5MG, ERLIN2, MRPL21, RBFA, MRPS26, CUL1, DAP3, ABCB7,
ATP5PD, SFXN1, YARS2, MRPL52, ATAD3B, DLST, HNF4A, GLDC

Set: MRPL49
mitochondrial ribosomal protein L49. Mammalian mitochondrial ribosomal proteins are encoded by nuclear genes and help in protein synthesis within the mitochondrion. Mitochondrial ribosomes (mitoribosomes) consist of a small 28S subunit and a large 39S subunit. They have an estimated 75% protein to rRNA composition compared to prokaryotic ribosomes, where this ratio is reversed. Another difference between mammalian mitoribosomes and prokaryotic ribosomes is that the latter contain a 5S rRNA. Among different species, the proteins comprising the mitoribosome differ greatly in sequence, and sometimes in biochemical properties, which prevents easy recognition by sequence homology. Pseudogenes corresponding to this gene are found on chromosomes 5q and 8p. [provided by RefSeq, May 2011] (NCBI Entrez Gene Database, 740)
Link: http://www.ncbi.nlm.nih.gov/gene/740
